GO term: regulation of microtubule polymerization or depolymerization
Species: Rattus norvegicus
Database: Gene Ontology annotations
Description: Any process that modulates the frequency, rate or extent of microtubule polymerization or depolymerization by the addition or removal of tubulin heterodimers from a microtubule.
Identifier: GO:0031110
Parent terms: is a regulation of microtubule cytoskeleton organization
Regulates: regulates microtubule polymerization or depolymerization
Child terms with annotated genes: negative regulation of microtubule polymerization or depolymerization (55); positive regulation of microtubule polymerization or depolymerization (40); regulation of microtubule polymerization (67); regulation of microtubule depolymerization (42)
Aspect: biological process
Evidence codes: IBA biological aspect of ancestor; IEA electronic annotation; ISO sequence orthology; ISS sequence or structural similarity

Genes annotated directly (15):
- Ska2 (spindle and kinetochore associated complex subunit 2): involved in, ISS; ISO
- Dst (dystonin): acts upstream of or within, ISO
- Clasp2 (cytoplasmic linker associated protein 2): involved in, ISO
- Stmn1 (stathmin 1): involved in, IEA; IBA; ISO
- Ska3 (spindle and kinetochore associated complex subunit 3): involved in, ISS; IEA; ISO
- LOC102551813 (stathmin-like): involved in, IEA
- Mapre3 (microtubule-associated protein, RP/EB family, member 3): involved in, IBA
- Ska1 (spindle and kinetochore associated complex subunit 1): involved in, ISS; IBA; IEA; ISO
- Gas2l2 (growth arrest-specific 2 like 2): involved in, IBA; IEA; ISO
- Mapre1 (microtubule-associated protein, RP/EB family, member 1): involved in, IBA
- Gas2l1 (growth arrest-specific 2 like 1): involved in, ISO
- Mapt (microtubule-associated protein tau): involved in, ISO
- Mapre2 (microtubule-associated protein, RP/EB family, member 2): involved in, IBA; IEA
- Dstl1 (dystonin like 1): involved in, IBA
- AABR07031491.2: involved in, IEA

Genes annotated directly: involved in, IEA; IBA (5):
LOC102546674, Stmn2, Stmn3, Stmn4, Stmnd1

Further genes annotated to more specific terms (92):
Tubb4a, Drg1, Apc, Bmerb1, Rps3l1, Hspa1a, Mapk8, Pak1, Arhgef2, Camsap1, Spast, Cav3, Cdk5rap2, Eml4, Slc39a12, Kif21a, Map6d1, Inpp5j, Fgf13, Hdgfl3, Map1s, Cdkn1b, Akap9, Diaph3, Clip2,
Ankrd53, Cdh5, Ckap2l, Gda, Camsap3, Cib1, Clip1, Arl2, Map1a, Nav3, Trim54, Hspa1b, Eml2, Tbcd, Snca, Sgk1, Numa1, Tubb4b, Clip3, Git1, Ccdc88c, Cav1, Mid1ip1, Spef1, Hdac6,
Tubb3, Psrc1, Aurkb, Ppp2ca, Ocln, Togaram1, Nme7, Ppp2cb, Atxn7, Fkbp4, Bbof1, Wdr47, Capzb, Pde4dip, Trpv4, Dyrk1a, Tubb5, Ckap2, Htr1a, Tubb6, Arhgef7, Ttbk2, Prune1, Slain1, Slain2,
Fes, Katnb1, Specc1l, Ppp2cal1, Tpx2, Rps3, Dctn1, Camsap2, Taok1, Ckap5, Map1b, Gba2, Mecp2, Map2, Mid1, Abl1, Clasp1
